Organism: Homo sapiens
Source: Harmonizome dataset Klijn et al., Nat. Biotechnol., 2015 Cell Line Gene Expression Profiles
Set type: cell line
Association: gene-cell line associations by differential expression of gene across cell lines
Measurement: gene expression by RNA-seq

High expression (1333):
MEAF6, AIRIM, DPH2, PPIE, EPHA10, CDCA8, OTUD6B-AS1, CLSPN, CCDC24, RBM12B-AS1, MYCL, RBM12B, SP3, MANEAL, COQ7, ARHGEF19, GNL2, ERI3, SNIP1, MTF1, SCRN3, NUDCD1, DNAJC10, LFNG, TARDBP,
MAGEF1, CDC7, CERS4, ZMYM1, CDK11A, SLC35E2B, MAD2L2, DMAP1, B4GALT2, YRDC, KNOP1, ATF2, LRP12, AGO3, COTL1, OLA1, SF3A3, TRIT1, ZNF326, EXOSC10, CCNL2, ATP6V0B, OTUD6B, ANKRD65, SZT2,
ZNF706, RERE, MACF1, TMEM67, SFPQ, FBXO21, KLHL23, THRAP3, PHOSPHO2-KLHL23, PRRC2B, SLC35E2A, SMC2, ZMYM6, SRM, ZDHHC17, ADPRS, CROCCP3, DLGAP3, EYA3, DNAJC16, HMGB3, MARF1, MTOR, BBS10, DNALI1,
C1orf122, PHF20L1, SPEN-AS1, UTP11, ENY2, PRKRA, KDM4A, PSMB2, GIGYF2, PTBP2, SLC36A4, OTUD3, CIRSR, CENPS-CORT, CFAP418, NINL, LRRC8B, INTS8, UBIAD1, IPO13, ZNF300, SMG1, CDK11B, RPRD1A, ZBTB9,
HP1BP3, TRIP12, GNB1, SPEN, KNTC1, ZNF397, CORT, PSMD1, NEURL1, VEZF1, LRRC69, AGO1, GJA9, MASP2, GRIN3A, CENPS, UBR3, KDM4A-AS1, TNKS2-DT, AKIRIN1, DIS3L2, RRAGC, NDUFS5, LZIC, ANKRD17,
GJA9-MYCBP, ZNF713, MRPL20, MYCBP, UBE4B, NT5C1B, TMEM201, PLEKHA3, DMC1, SMARCAD1, MIB2, SDF4, ZNF644, PARK7, ATRN, PHF8, MCM8, ZNF638, TET1, ZNF24, EFHC1, ZNF407, MED8, SSB, RANBP3,
ERCC6L2-AS1, ZMYM4, TIGD3, C1orf216, PEX14, EFCAB7, CEL, NNAT, BMP8A, ZNF407-AS1, CHD6, ICMT, DDI2, CACNA1A, MPHOSPH9, SMIM12, SPAST, HNRNPR, CASZ1, SBNO1, DPY19L4, DYDC2, GSTA4, HS2ST1, BEND3,
SEC11C, KIAA1586, GNRH2, LOC148413, SPPL3, TLL2, UBE2J2, THAP9, SEZ6L2, DCLRE1A, STK40, SRSF11, RASL11B, TRAPPC3, DCAF17, POMT2, INTS11, RALGPS1, CLSTN1, INTS2, CCNE2, CBX1, B3GNT5, ATXN7L3B, SUDS3,
TNFRSF25, SSU72, LZTS3, NADK, NFYC-AS1, CNKSR3, NHLRC2, TIGD1, RNF34, WDR19, KLHL11, SLC26A5, RGL3, SESTD1, MAPRE2, PER3, FRAS1, ZNF48, KLC1, BMP8B, TRAPPC8, GOLGA7B, DNA2, TMEM240, ZKSCAN2,
ZBTB12, RBMXL1, B3GALT6, FUBP1, ZNF322, OSCP1, MGA, TET3, RBBP6, PLEKHG4B, SBK1, HYI, MSH2, INTU, EBF4, CAND1, RALGAPA2, C1QL1, SDHAP3, NCKAP1, UBR5, SLFNL1-AS1, ARL9, MRTFB, ACAP3,
NR2C2, RASAL1, RNF138, NUP35, DHX40, FAM161A, CCP110, LRRIQ3, KLHL36, USP33, EPOR, DLL3, SCMH1, LOC100506257, EBNA1BP2, FBXO36, HECTD4, ZNF254, PJVK, ANKRD53, IGSF9, OSGIN2, QSOX2, BRPF3, FOXO6,
NFYA, LOC100128288, TCP10L, CPSF7, CLCN6, MFSD2A, ZFP69, LINC00471, RELCH, MATN2, LINC00667, CDK5RAP3, CCDC154, MRPS26, LOC399815, FKBP7, FNBP1L, C1orf159, POLR2B, DCAF7, PTPRF, MPL, HNRNPH3, LEMD3, BRD7,
CHN1, TMEM150C, ZNF271P, RAB3IP, AVIL, ZNF738, SSX2IP, DDX5, NAA25, RUFY3, ZFP69B, ODF2L, RAB11B, PASK, BICDL1, CFAP57, CACNA2D2, DNAJC11, TCF12, RBM4B, ELOVL5, ALMS1, KATNIP, EXO5, RXYLT1,
KAT8, EDRF1, LRRCC1, SYT7, ZNF396, ZNF664, MBIP, AASDH, G3BP2, RPGR, ZMPSTE24, CCNJ, RPL22, ZNF10, PABPC4, UCP3, TRIP13, APMAP, HUWE1, LARGE1, MTMR4, DZANK1, PUSL1, ZRANB3, ZZZ3,
RSKR, UBFD1, ZBTB14, FBXO42, NFE2L1, NPPA-AS1, TRIM36, TOP2A, FLJ22184, CASP9, CNNM2, IRGQ, ARMCX5, CCDC186, FRMD3, SVBP, PLEKHG5, VPS13A, CCNT2, E2F3, LOC100506473, SOCS7, DIABLO, ZNF518A, PHF14,
LOC100653137, KLF11, ANO7, CCDC40, ZBTB48, PNPLA7, TRUB1, GPBP1L1, ZNF516, CDH23, XPO5, ENOPH1, GKAP1, LPGAT1, WDFY3, NUP210, DNAJC28, DUSP19, FAM117B, PLA2G4B, CIBAR1, ZNF594, GTF3C1, NKTR, TFCP2L1,
SRCAP, ZBTB17, ERI2, THAP3, FGD5-AS1, ANKRD23, GPR153, RABGGTB, COL2A1, PTOV1-AS1, CTPS1, NBN, ZBTB40, FAAP20, MCM3, ELP2, PANK4, SYNE2, NEURL1B, HEATR6, VPS35, BOLA3-DT, ULK2, DDOST, BRI3BP,
TBC1D30, ATAD3A, CAMK1D, PAXBP1-AS1, FAM241B, ZBTB33, PGD, INPP5B, SLC25A33, SLIT1, TGFBR1, LCOR, INIP, LY6G5B, LOC100506504, ESPN, CRHR1, CBFA2T2, GPC2, SPTB, NT5C1B-RDH14, PKD1P1, NFYC, DNAH14, HOOK1,
AACS, UBXN4, ZBTB6, PIGM, ZNF236, CEP85, FAM227A, URB2, HAT1, LOC646719, PLXNA2, NAALADL1, LINC01089, TMEM169, ATP2A1, BCL2, MPIG6B, LOC284837, ATAD3C, ING5, ZNF451, PAXBP1, EXD2, SMC3, ZDHHC11B,
GSE1, LOC100506538, CAMTA1, C1orf52, HSDL1, CRTC1, MPND, HNRNPDL, MON2, CLTC, CNDP2, GZF1, GOLGA2P5, PKN2, ARL6IP1, KCNC4, RIC8B, ATRX, COPS7B, YBX2, PIMREG, CCT6A, TRIM37, GPRASP1, PPAT,
RTN4RL2, TAF11, SCPEP1, FOXP4, RBM20, SH3PXD2A, OXR1, PAIP2B, USP37, RAPGEF4, RCOR2, ZNF81, ACE, ZDHHC11, NEB, PSD, DVL1, PIGW, ZGLP1, LDAH, RPF1, MARCHF9, SZRD1, TBX10, KIAA2013,
SRSF1, CIT, LOC728613, AKAP1, AURKAIP1, LRRC75A, CENPC, HLTF, KIF1B, INSR, CDC20, THUMPD1, HIP1R, CHN2, EXOC3-AS1, PRIM2, CPSF6, UBQLN2, NUP160, NDUFAF6, BRD9, SNORA55, HS6ST1, FP6628, CAPN7,
JMJD7-PLA2G4B, PTMA, N4BP1, SCG5, CAMKK1, CCSER2, PAICS, ATAT1, RC3H2, ZNF559, ATPSCKMT, KIAA0586, TRAM2-AS1, LINC01134, SLC25A27, ELAVL1, NAA40, GPRASP3, EP400, SELENOI, GPR179, MT1F, FOXJ3, TMEFF1, TNKS2,
ZBTB10, PIGN, PHF2, POLE, PTPRN, PPT1, GINS1, CCDC88C, BAZ2B, KIDINS220, DHX9, MORN3, MED14, CYTH2, STMN1, C10orf88, TMEM198, RRM2B, BRME1, NCOA6, KIF3A, RLF, RDH14, DDC, ARID1A,
FSD1L, ACVR2B, ZNF726, JAG2, ZRANB1, LINC00526, ATAD3B, ZNF260, TLK1, LPAR2, HSDL2-AS1, PTPRA, HERC2P2, IFT70A, SEPTIN11, PPM1D, UBE2T, JADE3, MED13, EXOC3, ANKEF1, UNC13A, KIF5A, UPF3B, BAZ1A,
KDM6B, POLR3E, PDIK1L, ARMH4, C20orf96, PHKA2, DEPDC1, STK32C, WDR31, ANK2, RPGRIP1L, IQCK, PRDM2, INO80C, PPIEL, OFD1, NUDT14, DCAF16, IMPA1, KIF27, ZNF684, SOCS4, CEP72, LSG1, SECISBP2,
ULK1, ATP2A3, AK7, ABLIM2, ZNF853, BPTF, DGKE, HPSE, ACBD7, MCF2L, GDAP2, BSN, PHF13, ACADM, DENR, VMAC, LRP6, TLCD3B, AGO4, CWC22, NPC1L1, XRCC5, SAFB, KLHL7, PGAP1,
PBRM1, FBRSL1, TRIB2, ZDBF2, RIMKLA, LAPTM4B, POTEKP, SNX16, SYT2, SARM1, USP34, ZBTB44, UNC79, MEIOC, GTF2B, ZNF812P, SLC39A6, MSANTD3-TMEFF1, HTR2B, IFT70B, PRDM15, MAPK8, MTURN, CPT1C, ATP13A3,
KRABD2, UBA6, DNAJC6, COLEC11, PLXNB1, LRRC37A4P, PDCD6, SRP54, MRPS15, PRPSAP2, ZNF714, HNRNPA3, USP22, CENPF, ARMC5, LINC01144, MIR3064, PAPOLG, PRRT3, JAM3, CHCHD2, COL9A2, HSPA2, ODF2, KDM8,
CDON, ADGRA3, ADGRV1, DDX42, MACROH2A2, C9orf72, STAB1, BARD1, C10orf95-AS1, CPNE3, SSC4D, ZNF646, MARCHF6, TTN, TRIM33, GLMN, LMAN1, SH3GLB1, ZSWIM5, ANO8, MNMIP1, YWHAZ, RCN2, CDC5L, SCNN1D,
MSH6, LEMD2, TMEM121B, TMEM80, TTLL7, ZNF616, APBA1, EIF2B1, RFC5, ZBTB39, SETX, ATL1, WSB1, DOP1A, TPPP, CELF3, SETD1A, IL23A, TEX14, TNRC6A, AKAP10, BMERB1, ACTR6, LAT, USP20,
YWHAQ, CMTR1, DYNLL2, FUNDC2, GAL3ST3, DLL4, MICOS10, CENPV, CAMK2B, VAV2, N4BP2, RUNDC3A, TMEM151B, CPE, GRID2IP, TTC32, DNMT3B, BTBD3, TRIM68, PEX10, GRIN2C, USP31, ARHGAP32, NEK8, NCOA5,
CELSR3, DRC1, ZNF649, TMEM185B, ABAT, CEP95, ANKS1A, PLEKHB1, ZNF532, GCH1, PAN2, TCTN2, PROSER2-AS1, NPHP4, ARHGEF7, MCF2L2, ZFP14, GINS2, ILF3, TP73, TTN-AS1, IPO5P1, MAZ, LOC100507577, PIKFYVE,
FGFBP3, RTBDN, MINPP1, FANCE, BAG6, RIPOR3, LCT, TMEM14A, GUSBP4, TTC21B, MIR3917, EAF1, ZNF286A, CACNB2, ZNF652, SCNN1A, EMSY, FBXL15, YPEL1, PIPOX, TRIM72, LCK, EPM2AIP1, MIAT, MIS18BP1,
ZNF571-AS1, ITGA9, GNG5, KIFC1, RMI1, NCOA1, HDAC6, TIMELESS, PCGF5, SENP5, CMA1, CHRNB2, EMC2, DFFA, LOC100130219, ATP5MC3, LRRC1, MTERF3, SLC15A4, GDF9, LAMP3, CPLX1, CPLANE1, LOC646903, L3MBTL1,
HCN3, TMTC2, BCL2L11, RABEP2, SLFNL1, LAMA2, CCNG2, SORT1, FBXO9, TMEM237, ERV3-1, PARP1, MYO15A, DDX39B, FAM174A, ATAD5, SNORD62B, ERCC3, ZNF84, ATP6V1G2-DDX39B, RALGAPA1, FAN1, SPARCL1, MTMR7, RPTOR,
CDK3, DNMT3A, PCDH12, LIN54, SLC68A1, KLHL31, ZSCAN30, ZNF251, CCDC18, LRRC34, SOX4, SCN8A, SYT11, STXBP5L, PITPNM2, ZMYM2, MIR3934, PRXL2A, CEP135, TP53BP1, ZFYVE27, ZNF483, ZNF681, CARMIL3, SCAI,
PATZ1, CNPY3, PIP4P1, SEMA4C, MAP2, GEMIN8P4, CEP295, MVB12B, PARD6G-AS1, ARTN, MAST1, ING1, ZRANB2, CNOT6L, DRP2, ATG4D, PLCB1, ELMO2, SMARCA4, VPS4B, XKR8, VWA5B2, SYMPK, PIAS4, PHKA1,
CDH26, SMPD3, ZNF180, LITATS1, KATNB1, BRWD1, BRMS1L, BCAS3, UNC119B, NUCLEOLIN, SEC23B, MSI1, DISP1, RCC2, SP2, DPF1, PDE6D, PRMT6, BEND3P3, TEX2, COG7, C11orf71, TMED1, GSK3A, MSL1,
MTCL3, HOOK2, TLE2, EXOC5, PHF12, SYNJ2BP, ZNF880, NHS, AIF1L, DLG5, PPM1E, ANO9, MORN1, TIMM21, TESMIN, SIRT1, EMC10, C1QTNF12, MEX3B, RALGDS, DYNC1I2, NEK4, EMILIN3, SCART1, RBM44,
CCDC127, ATAD1, RBM6, MLLT11, SLC46A1, ADCY10P1, TNS1, HCFC1, POLR2A, LINC00674, STAG2, PRR14L, MAPK8IP2, YLPM1, DNAH5, POU2F1, ITPR2, ARL5B, RSRC2, CNNM3, CCR10, LOC100379224, ZNF484, MCTS1, DYRK1A,
PCNX2, ZNF146, LOC81691, PCLO, FASTKD5, PRKCZ, PDCL, DR1, NAXE, SDHA, SNF8, KMT2D, METTL5, MRM2, RBM19, FAM222B, SCAF4, FAM24B-CUZD1, NOD1, ENTPD7, ST14, C1GALT1C1, SNX30, ZNF708, SYNGAP1,
PACC1, KLC2, UTP20, BOLA2, RGS16, GARRE1, GORASP2, BTBD8, SYDE2, SYP, RRP36, GRIPAP1, LOC644762, SLC4A11, TAOK1, ANKRD12, USP1, DAXX, ZDHHC21, ICA1L, SRSF2, TUBA1A, MAMDC4, SON, SAYSD1,
NKAIN1, LDB3, SLC35B2, PTP4A3, TRAPPC10, LEPROT, ZCCHC2, PREPL, STOX1, RBBP9, SIX1, SPIN4, CRNKL1, NISCH, DCK, FRS3, MIR570HG, VWA1, DNAL1, DCTN5, DCAF5, TUBB2B, MTF2, XRN2, POMT1,
TTC8, CUL4B, TRIM9, SLF2, ZKSCAN8, SLC25A29, SAFB2, KHDRBS3, ELP1, DDX51, PSD3, SNORD20, RCE1, TPGS2, DPP3, YTHDC1, DOC2A, ETAA1, TM2D1, AP5M1, LIN52, CPLANE2, SLC13A3, ITGB1BP2, KMT2A,
ZFR2, KDM5A, SP140L, TP53INP1, TUT4, PLPP3, SLF1, GNAO1, GPRIN1, MGAT4A, HACE1, ACTR10, UBR2, ZNF224, TAF5, DYNC1H1, ADCY5, MIR5047, LOC284600, ORC6, PJA1, THAP6, PPP4R3A, CPT1B, ZNF785,
ATP6V0A2, LRIG1, BBIP1, TBK1, LOC145837, PTPRS, KCNH3, SLC25A45, BLM, C18ORF21, LSM14B, VWCE, RASD1, VPS35L, TJAP1, TUBD1, CLUHP3, SPTBN4, SMC1A, MNS1, LOC100506127, CDK5R1, GRIK5, KIAA1328, KLHDC3,
NUMA1, STXBP4, HECW2, PFN2, TSHZ1, SEPHS1, GMCL1, TULP4, TXNDC16, FUT1, KIF21A, ARMCX5-GPRASP2, SEC61A2, RAB23, KCNH2, ZSCAN16, METAP1D, PPIL1, FBXO15, YPEL3, CACNB3, PPP4R4, CBX2, ANAPC7, DIPK2A,
CDK4, ASRGL1, CASC3, MSI2, EFR3B, BMF, GDAP1, BTRC, PINK1, PHF3, SAXO6, PHKA2-AS1, SUCO, MDC1, ZNF8, ANKFY1, CASC2, SOX12, TMEM38B, ZCCHC3, BEND7, METTL9, SH3BP5, PRDM10, MUC6,
CCT2, GSDMA, FLJ37035, MACO1, PHTF1, NEDD1, SIAH1, NOL9, GDE1, UQCC2, PIP4K2C, SRSF7, USP49, TOP3A, RAD54L, BCOR, LTN1, TTC23L, CNOT2, GAREM1, WDCP, GAREM2, USP11, NUP107, SCIMP,
NONO, CRACD, NAPB, PTGR3, PPP1R3E, ANKRD24, DDAH1, TSC1, BRD3, STXBP1, CFAP43, SYNRG, IKZF4, LOC646778, TFAP2E, CELF6, DLEU2L, ZNF506, ARF2P, VPS13D, MTERF4, ONECUT2, REC8, SPIN1, CCDC14,
CHIC2, B3GNT2, LOC554206, SPA17, PPP1R10, E2F5, KLHL15, PPM1B, TRIM13, CCDC126, PTPDC1, POLR2K, OS9, VPS52, GNAL, DNM1, FXR2, CEP350, LINC02693, DRC12, NBEA, ALX3, DMPK, PANX1, PELI2,
PSMD11, SEMA4D, LOC100130950, SLC4A8, SP4, WHRN, GRB10, AHI1, TMED2, GDI1, QRICH2, MEX3A, MIR4641, WDR6, TRMT6, EPB41, UST, MED12L, AASDHPPT, TPD52, CHRD, ZNF625-ZNF20, SLCO3A1, CFAP61, RAB20,
ZNF768, LOC100272217, INKA2, ZNF618, ATP2C1, MRPS17, CHD8, NSG1

Low expression (282):
SMPD2, XPNPEP1, PPIL6, ARFGAP2, ZFAND2A, PFKFB3, PIK3CB, KRCC1, LINC00910, TIPE1, NDUFS3, JOSD2, ELP4, ARHGAP1, PPP4R1L, ZNF408, COX19, THEM6, TCF25, TMEM208, ZFP41, ZFPM1, PEX16, PPDPF, AMBRA1,
SNX3, PSMC3, PTPMT1, RPF2, ETFB, PTP4A2, MECR, ATG3, CIDECP1, UTRN, INPP5A, RDH13, GET4, SNUPN, ANG, MRPL24, MRPS22, ADARB1, TECTA, ADAMTSL5, MYO1F, SHFL, RPUSD3, UBE2H, ATG13,
CLTB, C1QTNF6, ARL4D, CDC40, SLC19A1, BET1L, ANGPTL6, SSR4P1, ZNHIT1, CLN5, MIR4695, SLC7A7, ZC3H14, DDB2, CES2, GADD45B, KBTBD4, SLC39A13, TMEM14C, GSTK1, PHACTR2, ASL, DERL1, MYBPC3, DTX2,
LY6E, PA2G4P4, HLA-E, SPRYD7, MICA, HLA-F-AS1, RIOK2, GRHPR, BABAM2-AS1, NSMCE2, GABPB2, CCDC43, SLCO4A1, ALDH4A1, SPDYE3, ELOC, LTBP1, GATAD2A, TRIM7, PAX6, ETHE1, DUSP5, VDAC1, LOC100507316, SHARPIN,
TPRA1, PMS2P4, ATXN1, SIRT3, TXNRD2, GPALPP1, LOC100133091, DEF8, GLI4, SCNM1, MRPL52, AQP6, LRRK1, TNFAIP8L2-SCNM1, EFCAB10, EPB41L2, EXOSC4, PSMD13, SPSB2, OCEL1, ELOB, DECR2, TBCEL, NFKB1, MAML2,
NR1H3, SEC22A, HAGHL, HELZ2, FXYD5, ETFA, JPX, DNAAF5, FBXO4, ADGRE5, BTNL9, CRY2, ITPRIP, HLA-F, STYXL1, ZNF391, IMMP2L, WASHC5, GFUS, C4orf33, TDRD3, MAPK9, RMDN3, GAPDH, LBX2-AS1,
UBA5, MRPL22, CAT, SFT2D1, TMEM214, SIPA1, CEP57L1, TSC22D4, FSTL3, OXNAD1, TPTE2P5, IGIP, ATP5MF, PFDN1, NOAZFP, NSMAF, AFG1L, RB1, LAMTOR4, ZAN, PTK6, MYADM, ZC3H3, ST7-OT3, AKIP1,
SLC37A2, ST7-AS2, TMEM41A, LBX2, C16orf95, LINC00342, ISY1, MOCS2, C19orf12, RIC8A, ARL6IP5, FAHD2A, COPG1, PMM2, MICB, TXN2, GTF2IRD1P1, LOC652276, LDHC, COPS5, RPS15, LOC100506354, TMEM140, NEDD9, LOC153684,
SLC25A40, EIF2D, CYREN, CATSPER1, OXSM, SLC26A4, RGS19, EIF4EBP3, COMMD6, NIT2, ALKBH4, GALK1, ST7, EEF1A1, PSMB9, SERTAD1, NUDT2, LOC100507395, MIR621, TMEM218, SEC23A, ATP8B3, TMEM175, TICAM2, ISY1-RAB43,
VWA8, SHISA5, PARN, MOB3C, MRPL40, HMOX2, SLC3A2, TEAD2, ILK, RETSAT, LOC100289561, DPH6, RAP1A, TSLIG3A, ANKRD13C-DT, TMEM14B, DNAJC13, HAPSTR1, STOML1, ZNF658, RAB7A, LDHA, UQCC4, MIR1282, ACP2,
JRKL, RPS20, PPCDC, ZC3HC1, PDAP1, SBDSP1, SREK1IP1, MAT2B, LENG9, ZNF558, NOB1, IFI35, ATP5MF-PTCD1, EIF3M, LOC391322, LRRC28, ALKBH6, FAM162A, MRPL46, FARS2, CHLSN, MRPS31, DNAJC17, PGM2, CD37,
SLC6A16, ARHGEF9, CAP2, GP6, CDC23, ERF, PCLAF

Set: NCI-H510A
disease: carcinoma; small cell lung cancer (unknown primary) (Cell Line Ontology, CLO_0008092)
